# lethal (part 1 of 4)

Organism: Caenorhabditis elegans
Source: WormBase phenotype annotations
Further genes annotated only to more specific terms: 2903

Animals die prematurely at any stage of the life cycle.

Genes whose perturbation gives this phenotype (2264):
- 21ur-10411: (allele) WB:WBVar02147832
- 21ur-10699: (allele) WB:WBVar02146844
- 21ur-11083: (allele) WB:WBVar02147832
- 21ur-11608: (allele) WB:WBVar02125564
- 21ur-12110: (allele) WB:WBVar00249306
- 21ur-12205: (allele) WB:WBVar02146687
- 21ur-12271: (allele) WB:WBVar00597600
- 21ur-12335: (allele) WB:WBVar02146296
- 21ur-12364: (allele) WB:WBVar00251036
- 21ur-12422 (ncRNA): (allele) WB:WBVar02147832
- 21ur-12482: (allele) WB:WBVar02146844
- 21ur-12537: (allele) WB:WBVar02147832
- 21ur-12911: (allele) WB:WBVar02147832
- 21ur-12960: (allele) WB:WBVar00250506
- 21ur-13306: (allele) WB:WBVar02148356
- 21ur-13413: (allele) WB:WBVar02148312
- 21ur-13493: (allele) WB:WBVar00252474
- 21ur-1387: (allele) WB:WBVar02147832
- 21ur-13894: (allele) WB:WBVar02147832
- 21ur-14050: (allele) WB:WBVar02148312
- 21ur-14084: (allele) WB:WBVar00250712
- 21ur-14332: (allele) WB:WBVar00250988
- 21ur-14436: (allele) WB:WBVar02147832
- 21ur-14649 (ncRNA): (allele) WB:WBVar00250475
- 21ur-14981: (allele) WB:WBVar02145161
- 21ur-15040: (allele) WB:WBVar02147832
- 21ur-15061: (allele) WB:WBVar02147832
- 21ur-15245: (allele) WB:WBVar02147832
- 21ur-15423: (allele) WB:WBVar00252860
- 21ur-15588: (allele) WB:WBVar00250946
- 21ur-15611: (allele) WB:WBVar00251300
- 21ur-1655: (allele) WB:WBVar02147832
- 21ur-1853: (allele) WB:WBVar02147832
- 21ur-1959: (allele) WB:WBVar02148312
- 21ur-2132: (allele) WB:WBVar02147832
- 21ur-2135: (allele) WB:WBVar02147832
- 21ur-2842: (allele) WB:WBVar02147832
- 21ur-2905: (allele) WB:WBVar02148312
- 21ur-3201: (allele) WB:WBVar02147832
- 21ur-3472: (allele) WB:WBVar00251267
- 21ur-4020: (allele) WB:WBVar02147832
- 21ur-4564: (allele) WB:WBVar02147832
- 21ur-4752: (allele) WB:WBVar02147832
- 21ur-4781: (allele) WB:WBVar02147832
- 21ur-4971: (allele) WB:WBVar02147832
- 21ur-5149: (allele) WB:WBVar00252860
- 21ur-5251: (allele) WB:WBVar02147832
- 21ur-5252: (allele) WB:WBVar02147832
- 21ur-5661: (allele) WB:WBVar02147832
- 21ur-6807: (allele) WB:WBVar02147832
- 21ur-6860: (allele) WB:WBVar02147832
- 21ur-7269: (allele) WB:WBVar00250707
- 21ur-7288: (allele) WB:WBVar02147832
- 21ur-7379: (allele) WB:WBVar02147832
- 21ur-7689 (ncRNA): (allele) WB:WBVar02147832
- 21ur-7788: (allele) WB:WBVar00252107
- 21ur-7910: (allele) WB:WBVar02147832
- 21ur-8348: (allele) WB:WBVar00252860
- 21ur-8405: (allele) WB:WBVar02147832
- 21ur-8482: (allele) WB:WBVar02147832
- 21ur-8512: (allele) WB:WBVar02146844
- 21ur-8754 (ncRNA): (allele) WB:WBVar00251267
- 21ur-8828: (allele) WB:WBVar00251300
- 21ur-9277: (allele) WB:WBVar02147832
- 21ur-9557: (allele) WB:WBVar00252107
- 21ur-9905 (ncRNA): (allele) WB:WBVar00250965
- 3R5.3: (allele) WB:WBVar00252340
- aars-2: (allele) WBPaper00040589; (allele) WB:WBVar01429499
- aatf-1: (allele) WB:WBVar00317368
- abi-1: (RNAi) WBPaper00029258; (RNAi) WBPaper00033098
- abtm-1: (allele) WB:WBVar00251565
- abu-14: (allele) WB:WBVar01473746
- AC3.14: (allele) WB:WBVar02125563
- acaa-2: (RNAi) WBPaper00006051
- acbp-3: (allele) WB:WBVar00251736
- acl-2: (allele) WB:WBVar02125485; (allele) WB:WBVar02125486
- acl-6: (allele) WB:WBVar02125480; (allele) WB:WBVar02125481
- acl-8 (Phospholipid/glycerol acyltransferase domain-containing protein): (allele) WB:WBVar00296683; (allele) WB:WBVar00317289
- acl-9: (allele) WB:WBVar00296683; (allele) WB:WBVar00317289
- acly-1: (allele) WB:WBVar00597548
- acn-1: (allele) WB:WBVar00249870
- acr-16: (allele) WB:WBVar00250010
- acr-9: (allele) WB:WBVar00249428
- acs-1: (allele) WB:WBVar00317282; (allele) WB:WBVar01429607; (RNAi) WBPaper00042257
- act-1: (RNAi) WBPaper00046120
- act-2: (RNAi) WBPaper00046120
- act-3: (RNAi) WBPaper00046120
- act-5: (allele) WBPaper00040246; (RNAi) WBPaper00025171
- acy-1 (adenylate cyclase): (allele) WB:WBVar00317290
- acy-2: (allele) WB:WBVar02146297
- acy-4: (allele) WB:WBVar00251384
- adk-1: (allele) WB:WBVar00251449; (allele) WB:WBVar02145163
- adr-2: (allele) WB:WBVar00249702
- adsl-1: (allele) WB:WBVar00252038
- adt-2: (allele) WBPaper00038069
- agef-1: (allele) WB:WBVar00250665; (RNAi) WBPaper00031384
- ags-3: (allele) WB:WBVar00251256
- aha-1: (RNAi) WBPaper00048645
- ahcy-1: (allele) WBPaper00040589; (allele) WB:WBVar00251216
- ain-2: (RNAi) WBPaper00031252
- air-1 (Aurora kinase): (allele) WB:WBVar00249862; (allele) WB:WBVar02148339
- air-2: (allele) WBPaper00040589
- akap-17A: (allele) WB:WBVar00250518
- alg-1: (allele) WBPaper00045183; (allele) WB:WBVar00249417; (RNAi) WBPaper00029211; 2 more
- alg-2: (RNAi) WBPaper00029211; (RNAi) WBPaper00041416
- algn-6: (allele) WB:WBVar00250529
- algn-8: (allele) WB:WBVar00600812; (allele) WB:WBVar00603991
- alh-1: (allele) WB:WBVar00604081
- alkb-8: (allele) WB:WBVar00252385
- ama-1: (allele) WBPaper00040140; (RNAi) WBPaper00031439
- ama-2: (allele) WB:WBVar00088656
- ani-1: (allele) WB:WBVar00317347
- ant-1.3: (RNAi) WBPaper00029258
- apa-2: (allele) WB:WBVar00251357; (RNAi) WBPaper00006219
- apb-1: (allele) WB:WBVar00250363; (allele) WB:WBVar00250479
- apc-11: (RNAi) WBPaper00031384
- ape-1 (Apoptotic enhancer 1 protein): (allele) WB:WBVar00251525
- apg-1: (allele) WB:WBVar00250257
- aph-1: (allele) WB:WBVar00296346
- aph-2: (allele) WB:WBVar02125135
- apm-1: (allele) WBPaper00040589
- aps-1: (allele) WB:WBVar00249957
- aps-2: (allele) WB:WBVar00251725
- aptf-1 (Transcription factor aptf-1): (allele) WB:WBVar02145144
- aptf-2: (allele) WB:WBVar00241237
- apx-1: (allele) WB:WBVar00252119
- arch-1: (allele) WB:WBVar00296689
- arf-5: (allele) WB:WBVar00250840; (RNAi) WBPaper00029258
- arf-6: (allele) WB:WBVar00250440
- ari-1.1: (allele) WB:WBVar00251231
- arl-1: (allele) WB:WBVar00250899
- arl-8: (allele) WB:WBVar00251375; (allele) WB:WBVar00251378
- arle-14: (allele) WB:WBVar02141125
- arp-1: (allele) WB:WBVar00296302
- arp-11: (RNAi) WBPaper00029258
- arx-2: (RNAi) WBPaper00031384
- arx-3: (allele) WB:WBVar00251420
- arx-4 (putative actin-related protein 2/3 complex subunit 2): (RNAi) WBPaper00029258
- arx-5: (RNAi) WBPaper00029258
- arx-7: (RNAi) WBPaper00029258
- asb-1: (allele) WB:WBVar00249540; (allele) WB:WBVar00249541
- asb-2: (allele) WB:WBVar00251142
- asd-2: (allele) WBPaper00040589
- asg-1: (allele) WB:WBVar00252177; (allele) WB:WBVar00252501
- ash-2 (B30.2/SPRY domain-containing protein;Set1/Ash2 histone methyltransferase complex subunit ash-2): (allele) WB:WBVar00250865; (allele) WB:WBVar00250867; (RNAi) WBPaper00029258
- asns-1: (allele) WB:WBVar02147011; (RNAi) WBPaper00029258
- asp-1: (RNAi) WBPaper00031025
- asp-3: (RNAi) WBPaper00031025
- asp-4: (RNAi) WBPaper00031025
- atf-7: (allele) WB:WBVar00252889
- atg-16.2: (allele) WB:WBVar02145144
- atg-2: (allele) WB:WBVar00603983
- atg-7: (allele) WB:WBVar00249858; (allele) WB:WBVar00251770
- atgl-1: (allele) WB:WBVar00251892
- atl-1: (allele) WB:WBVar00249879; (RNAi) WBPaper00005880; (RNAi) WBPaper00037717
- atp-5: (RNAi) WBPaper00029258
- attf-3 (C2H2-type domain-containing protein): (allele) WB:WBVar00250298
- atx-2: (allele) WB:WBVar00252219; (allele) WB:WBVar00252871
- ave-1: (allele) WB:WBVar02147159
- axl-1: (allele) WB:WBVar00250320
- B0207.6: (allele) WB:WBVar02125510; (allele) WB:WBVar02143877
- B0207.7 (Protein kinase domain-containing protein): (allele) WB:WBVar00597599
- B0250.19: (RNAi) WBPaper00031384
- B0250.7: (RNAi) WBPaper00031384
- B0280.17: (allele) WB:WBVar02125564; (allele) WB:WBVar02141140
- B0280.9: (allele) WB:WBVar02125591
- B0336.7: (allele) WB:WBVar00250621
- B0393.10: (allele) WB:WBVar00317333
- B0395.3: (allele) WB:WBVar02125565
- B0464.9: (allele) WB:WBVar00250319
- B0564.2: (allele) WB:WBVar02125601
- baf-1: (allele) WB:WBVar00250319; (RNAi) WBPaper00029258
- bcf-1: (allele) WB:WBVar00252233
- bcl-11: (allele) WB:WBVar00249562; (RNAi) WBPaper00048645
- bcl-7: (allele) WB:WBVar02143902
- bcs-1 (Mitochondrial chaperone BCS1): (allele) WB:WBVar00249462
- bec-1 (Beclin homolog): (allele) WB:WBVar00249520; (RNAi) WBPaper00031025
- ben-1: (RNAi) WBPaper00029258
- best-1: (allele) WB:WBVar02125601
- bicd-1: (allele) WB:WBVar00252107
- bli-4: (allele) WBPaper00000975; (RNAi) WBPaper00053771
- bpl-1 (BPL/LPL catalytic domain-containing protein): (allele) WB:WBVar01429565; (allele) WB:WBVar02125209
- brc-2: (allele) WB:WBVar00250104
- bris-1: (allele) WB:WBVar00251996
- btbz-2: (allele) WB:WBVar00251604
- bub-1: (allele) WB:WBVar00251643
- bud-31: (RNAi) WBPaper00029258
- bus-12: (allele) WB:WBVar02146663
- bus-24: (allele) WB:WBVar02125156
- bus-8B: (allele) WB:WBVar00250403
- byn-1: (allele) WB:WBVar00252925
- C02B8.11: (allele) WB:WBVar02148004
- C03A3.3: (allele) WB:WBVar02141089
- C03A7.2: (RNAi) WBPaper00029211
- C03D6.1: (allele) WB:WBVar02125628
- C04D8.2: (allele) WB:WBVar02147044
- C04D8.3: (allele) WB:WBVar02147044
- C04D8.4: (allele) WB:WBVar02147044
- C04D8.5: (allele) WB:WBVar02147044
- C05D2.11: (allele) WB:WBVar00249749
- C06A1.9: (RNAi) WBPaper00031384
- C06A5.3: (allele) WB:WBVar00597553
- C06B8.t2 (tRNA-Tyr): (allele) WB:WBVar00252857
- C08B11.14: (allele) WB:WBVar00252778
- C09D4.4: (allele) WB:WBVar00296368
- C09G4.4: (RNAi) WBPaper00031384
- C10F3.10: (allele) WB:WBVar02146297
- C10F3.11: (allele) WB:WBVar02146297
- C10F3.12: (allele) WB:WBVar02146297
- C10F3.13: (allele) WB:WBVar02146297
- C10F3.14: (allele) WB:WBVar02146297
- C10F3.17: (allele) WB:WBVar02146297
- C10F3.9: (allele) WB:WBVar02146297
- C11D2.4: (allele) WB:WBVar00251628
- C11D2.7: (allele) WB:WBVar00251628
- C14A4.13: (allele) WB:WBVar00252463
- C15A11.2: (RNAi) WBPaper00029258
- C15F1.8: (allele) WB:WBVar00252000
- C15H11.11: (RNAi) WBPaper00004473
- C17C3.24 (uncharacterized protein): (allele) WB:WBVar00249327
- C18A3.3: (allele) WB:WBVar02125199
- C18B12.4: (RNAi) WBPaper00031384
- C18E9.7: (allele) WB:WBVar00249975
- C25A1.16: (RNAi) WBPaper00029211
- C25D7.10: (allele) WB:WBVar02125140
- C25D7.19: (allele) WB:WBVar01474431; (allele) WB:WBVar02125140
- C25H3.7: (RNAi) WBPaper00029258
- C27A12.14: (allele) WB:WBVar00251231
- C27C12.9: (allele) WB:WBVar00250911
- C27F2.10: (allele) WB:WBVar00252176
- C27H5.12: (allele) WB:WBVar02148336
- C27H5.2: (allele) WB:WBVar02148336
- C28A5.12: (allele) WB:WBVar00249523
- C28A5.t2: (allele) WB:WBVar00249523
- C32D5.12: (allele) WB:WBVar00251373
- C32D5.18: (allele) WB:WBVar00601008
- C32D5.8: (allele) WB:WBVar00601008
- C33G3.4: (allele) WB:WBVar00600810
- C34H3.9: (allele) WB:WBVar00250145
- C35A5.12: (allele) WB:WBVar02148285
- C35A5.13: (allele) WB:WBVar02148285
- C35E7.10: (allele) WB:WBVar00252643
- C36H8.1: (allele) WB:WBVar00249432
- C37E2.7: (allele) WB:WBVar00249306
- C40C9.15 (ncRNA): (allele) WB:WBVar00249428
- C40C9.16: (allele) WB:WBVar00249428
- C42C1.12: (allele) WB:WBVar00249431
- C43F9.5: (allele) WB:WBVar00597562
- C44H4.6: (allele) WB:WBVar00252505
- C45B2.10: (allele) WB:WBVar00249451
- C46A5.1: (allele) WB:WBVar00600811
- C48B6.2: (RNAi) WBPaper00029258
- C50F4.12: (allele) WB:WBVar00252327; (allele) WB:WBVar02141157
- C50F4.16: (allele) WBPaper00032281
- C50F4.6: (RNAi) WBPaper00029258
- C50H2.13: (allele) WB:WBVar02148356
- C52E12.8: (allele) WB:WBVar00249846
- C52E12.t2: (allele) WB:WBVar00249846
- C52E12.t3: (allele) WB:WBVar00249846
- C53H9.2 (Large subunit GTPase 1 homolog): (allele) WBPaper00048759
- C55A6.11: (allele) WB:WBVar01473858
- cacn-1: (allele) WB:WBVar00251825; (RNAi) WBPaper00029258
- cah-4: (allele) WB:WBVar00251634
- cap-2: (RNAi) WBPaper00029258
- capg-1: (allele) WB:WBVar00250506; (allele) WB:WBVar00604037; (RNAi) WBPaper00029258
- capg-2: (allele) WB:WBVar00250797
- car-1: (allele) WB:WBVar00250718
- cars-1: (RNAi) WBPaper00035931
- cbp-1: (allele) WBPaper00060764
- cbp-3: (RNAi) WBPaper00029258
- ccar-1: (RNAi) WBPaper00035946
- ccb-1: (allele) WBPaper00040589; (allele) WB:WBVar02148286
- ccct-1: (allele) WB:WBVar00251265
- ccep-290: (allele) WB:WBVar00296757
- ccep-97: (allele) WB:WBVar00296742
- ccf-1: (RNAi) WBPaper00029258
- ccm-3: (allele) WB:WBVar00251635
- ccr-4: (allele) WBPaper00031487
- cct-1: (RNAi) WBPaper00031384
- cct-2: (RNAi) WBPaper00031384
- cct-3: (RNAi) WBPaper00031384
- cct-4: (RNAi) WBPaper00031384
- cct-5: (RNAi) WBPaper00031384
- cct-6: (allele) WB:WBVar00251950; (RNAi) WBPaper00031384
- cct-7: (RNAi) WBPaper00031384
- cdap-2: (allele) WB:WBVar01474124
- cdc-25.2: (allele) WB:WBVar00249651
- cdc-25.4: (allele) WB:WBVar00252639
- cdc-37 (Hsp90 chaperone protein kinase-targeting subunit;putative Hsp90 co-chaperone cdc37): (allele) WB:WBVar00251291
- cdc-48.1: (RNAi) WBPaper00031384
- cdc-48.3: (allele) WB:WBVar00251370
- cdc-5L: (allele) WB:WBVar00252205; (RNAi) WBPaper00048645
- cdc-6: (allele) WB:WBVar00296315; (allele) WB:WBVar00296715; (RNAi) WBPaper00029258
- cdk-12: (allele) WB:WBVar00252442; (RNAi) WBPaper00029258
- cdk-2: (allele) WB:WBVar00251161
- cdk-4: (allele) WB:WBVar00252908; (allele) WB:WBVar02146689
- cdk-7: (RNAi) WBPaper00031439
- cdk-9 (putative cyclin-dependent kinase 9): (allele) WB:WBVar00251703
- cdl-1: (allele) WB:WBVar00249778
- cdt-1: (RNAi) WBPaper00029258
- cdt-2: (allele) WB:WBVar00252163; (allele) WB:WBVar00252612
- cebp-2: (allele) WB:WBVar00600820
- cec-3: (allele) WB:WBVar02145162
- cec-5 (Chromo domain-containing protein): (allele) WB:WBVar01474088
- ced-10: (allele) WB:WBVar00249632; (RNAi) WBPaper00029258; (RNAi) WBPaper00046120
- ced-9: (allele) WB:WBVar00090363
- ceh-10: (allele) WB:WBVar00250334
- ceh-13: (allele) WBPaper00003508
- ceh-16 (Homeobox protein engrailed-like ceh-16): (allele) WB:WBVar00251603
- ceh-20: (allele) WBPaper00028766
- ceh-21 (Homeobox protein ceh-21): (allele) WB:WBVar00250331
- ceh-22: (allele) WB:WBVar00249476
- ceh-24: (RNAi) WBPaper00029258; (RNAi) WBPaper00048645
- ceh-27: (allele) WB:WBVar00250359; (RNAi) WBPaper00048645
- ceh-28: (allele) WB:WBVar00250265
- ceh-32: (allele) WB:WBVar00249299; (RNAi) WBPaper00029258
- ceh-34: (allele) WB:WBVar00252341; (allele) WB:WBVar00252760; (RNAi) WBPaper00033137
- ceh-36: (allele) WB:WBVar00249304
- ceh-37: (allele) WB:WBVar00249306
- ceh-38: (allele) WB:WBVar00249338
- ceh-43: (allele) WB:WBVar00249523
- ceh-45: (allele) WB:WBVar00250817
- ceh-51: (allele) WB:WBVar00251062
- ceh-6: (allele) WBPaper00060684; (allele) WB:WBVar00088901; (allele) WB:WBVar00253005
- ceh-86 (Homeobox domain-containing protein): (RNAi) WBPaper00029258
- ceh-87: (allele) WB:WBVar00251057
- ceh-88: (allele) WB:WBVar00249325
- cep-1: (RNAi) WBPaper00048645
- cfim-1 (Cleavage and polyadenylation specificity factor subunit 5): (allele) WB:WBVar00250421
- cfp-1: (allele) WB:WBVar01474359
- cgt-3: (allele) WB:WBVar02146687
- cha-1: (allele) WBPaper00001019; (allele) WB:WBVar00600881
- chc-1: (allele) WB:WBVar00251687
- chd-7: (allele) WB:WBVar01474023
- chin-1: (allele) WB:WBVar00250871
- chk-1: (allele) WB:WBVar00249960; (RNAi) WBPaper00031384
- chk-2: (RNAi) WBPaper00005880
- chkr-2: (RNAi) WBPaper00005880
- chl-1: (allele) WB:WBVar00251123
- chn-1: (allele) WBPaper00006537
- chp-1: (allele) WB:WBVar00251186
- chs-2: (allele) WB:WBVar00252018
- chst-1: (allele) WB:WBVar00249613
- chtb-1: (allele) WB:WBVar00600879
- chtl-1: (RNAi) WBPaper00029258
- cir-1 (CBF1-interacting co-repressor CIR N-terminal domain-containing protein): (allele) WB:WBVar00250583; (RNAi) WBPaper00029258
- cit-1.1 (Cyclin-T1.1): (RNAi) WBPaper00031439
- cit-1.2: (RNAi) WBPaper00031439
- cki-1: (RNAi) WBPaper00029258
- cks-1: (allele) WB:WBVar00252466; (RNAi) WBPaper00031384
- clec-1: (RNAi) WBPaper00029258
- clec-171: (RNAi) WBPaper00029258
- clec-178: (RNAi) WBPaper00029258; (RNAi) WBPaper00048645
- clec-217: (allele) WB:WBVar02125136
- clec-98: (allele) WB:WBVar00251775
- clh-2 (Chloride channel protein): (allele) WB:WBVar00249416
- clh-5 (Chloride channel protein): (allele) WB:WBVar00249464
- clhm-1: (allele) WB:WBVar00252624
- clk-2: (allele) WB:WBVar00250518
- clp-1: (RNAi) WBPaper00031025
- clp-10: (RNAi) WBPaper00031025
- clpp-1: (allele) WB:WBVar01474183; (RNAi) WBPaper00031331
- clr-1: (allele) WB:WBVar00144275; (allele) WB:WBVar00144866; (allele) WB:WBVar01473893
- clsp-1: (allele) WB:WBVar00250461
- cng-2: (allele) WB:WBVar00252782
- cnt-2: (allele) WB:WBVar00251230
- cof-2: (allele) WB:WBVar00250364
- cogc-1: (allele) WBPaper00040589
- cogc-2: (allele) WB:WBVar01473772
- cogc-6: (allele) WB:WBVar00251407; (allele) WB:WBVar02148339
- cogc-8: (allele) WBPaper00032281
- col-150: (allele) WB:WBVar02125532
- col-151: (allele) WB:WBVar02125563
- col-185: (allele) WB:WBVar02146689
- col-35: (RNAi) WBPaper00029258
- col-36: (allele) WB:WBVar02148336
- col-48: (RNAi) WBPaper00029258
- col-74: (allele) WB:WBVar02148200
- copa-1: (allele) WBPaper00048759
- copb-2 (putative coatomer subunit beta'): (RNAi) WBPaper00031384
- copd-1: (RNAi) WBPaper00031384
- coq-1: (allele) WBPaper00040589; (allele) WB:WBVar00250173
- coq-6: (allele) WB:WBVar00252062
- cor-1: (allele) WB:WBVar00249796
- cosa-1: (allele) WB:WBVar00252022
- cox-11: (allele) WB:WBVar02146663
- cox-19 (CHCH domain-containing protein): (allele) WB:WBVar00296413
- cox-4: (allele) WB:WBVar00252535; (RNAi) WBPaper00031384
- cox-5B: (allele) WB:WBVar00252407; (RNAi) WBPaper00031384
- cox-6B: (allele) WB:WBVar00252022
- cpar-1: (allele) WB:WBVar00251466
- cpb-1: (allele) WB:WBVar00251648
- cpf-1: (allele) WB:WBVar00252689
- cpf-2: (RNAi) WBPaper00032289
- cpg-4: (allele) WB:WBVar00252813
- cpl-1: (RNAi) WBPaper00031025
- cpr-1: (RNAi) WBPaper00031025
- cpr-3: (RNAi) WBPaper00031025
- cpr-6: (RNAi) WBPaper00031025
- cpr-9: (RNAi) WBPaper00031384
- cpsf-2: (RNAi) WBPaper00032289
- cpsf-4: (RNAi) WBPaper00031384
- cpz-2: (RNAi) WBPaper00031025
- crb-1: (allele) WB:WBVar01473806
- crls-1: (allele) WB:WBVar00251411; (allele) WB:WBVar00251440
- crn-5: (RNAi) WBPaper00031384
- crt-1: (RNAi) WBPaper00035946; (RNAi) WBPaper00046120
- csk-1: (allele) WB:WBVar00250877
- csn-1: (RNAi) WBPaper00029258
- csn-2: (allele) WB:WBVar00251650; (allele) WB:WBVar02141150
- csn-4: (allele) WB:WBVar00252700
- csn-5: (allele) WB:WBVar02141090; (RNAi) WBPaper00029258
- csnk-1: (allele) WB:WBVar00250727
- csr-1: (allele) WB:WBVar00249914
- ctbp-1: (allele) WB:WBVar00600884; (allele) WB:WBVar02125494; (allele) WB:WBVar02145072
- ctnb-1: (allele) WB:WBVar00252394
- ctr-9 (RNA polymerase-associated protein CTR9): (allele) WB:WBVar02125616
- cts-1: (allele) WB:WBVar01474216
- cubn-1: (allele) WB:WBVar01473860
- cul-1: (allele) WB:WBVar00600956; (RNAi) WBPaper00029258
- cul-2: (RNAi) WBPaper00026616
- cul-4: (allele) WB:WBVar00251236
- cup-15: (allele) WB:WBVar02146654
- cup-2: (allele) WB:WBVar00251662
- cuti-1: (allele) WBPaper00040589; (allele) WB:WBVar00250382; (allele) WB:WBVar02146843
- cutl-16: (allele) WB:WBVar02145144
- cyc-2.1: (allele) WB:WBVar01473836; (allele) WB:WBVar01474191
- cyc-2.2: (allele) WB:WBVar01473860
- cye-1: (allele) WBPaper00040589
- cyk-1: (allele) WB:WBVar00296740; (allele) WB:WBVar00600865; (allele) WB:WBVar00604026; 1 more
- cyk-3: (RNAi) WBPaper00031384
- cyk-4: (RNAi) WBPaper00029258
- cyp-29A2: (RNAi) WBPaper00042257
- cyp-42A1: (RNAi) WBPaper00029258
- D1009.t2: (allele) WB:WBVar00251037
- D1046.2: (allele) WB:WBVar00249567; (allele) WB:WBVar00249568
- D1054.17: (allele) WB:WBVar00249422
- D1054.3: (allele) WB:WBVar00249422
- D1069.3: (allele) WB:WBVar00296344
- D2007.2: (allele) WB:WBVar01473817
- D2096.6: (RNAi) WBPaper00029258
- daam-1: (allele) WB:WBVar00251072
- daf-11: (allele) WB:WBVar02146300
- daf-14: (allele) WB:WBVar02146296
- daf-16: (allele) WBPaper00002914
- daf-2: (allele) WB:WBVar00250244
- daf-31: (allele) WB:WBVar00251656
- daf-4: (allele) WB:WBVar00249749
- dars-1: (RNAi) WBPaper00035931
- dars-2: (allele) WB:WBVar00252406
- dbd-2: (allele) WB:WBVar00143509
- dbl-1: (allele) WBPaper00056577
- dbr-1: (allele) WBPaper00040589
- dcap-1: (allele) WB:WBVar02148008
- dcn-1: (RNAi) WBPaper00029258; (RNAi) WBPaper00031384
- dcr-1: (RNAi) WBPaper00031057
- ddb-1: (allele) WB:WBVar00250734
- ddx-15: (allele) WB:WBVar00252573; (RNAi) WBPaper00029258
- ddx-17: (allele) WB:WBVar00251961
- ddx-27: (allele) WBPaper00040589; (allele) WB:WBVar01474058
- ddx-46: (allele) WB:WBVar00296686
- degt-1: (allele) WB:WBVar02144067; (allele) WB:WBVar02148285
- del-3: (allele) WB:WBVar02145161
- denn-4: (allele) WB:WBVar01474448
- dgk-5: (allele) WB:WBVar02145144
- DH11.5 (C2 domain-containing protein): (allele) WB:WBVar00251956
- dhc-1 (Dynein heavy chain, cytoplasmic): (allele) WBPaper00000975; (allele) WBPaper00040589; (RNAi) WBPaper00024523
- dhcr-7 (7-dehydrocholesterol reductase): (RNAi) WBPaper00031384
- dhfr-1: (allele) WB:WBVar00317377
- dhgd-1: (allele) WB:WBVar02125511
- dhs-16: (RNAi) WBPaper00042257
- dhs-4: (allele) WB:WBVar00250523
- die-1: (allele) WB:WBVar00600987
- din-1: (allele) WB:WBVar01429566
- div-1 (DNA polymerase alpha subunit B): (RNAi) WBPaper00029258
- dlc-1: (allele) WB:WBVar00251926
- dld-1: (allele) WB:WBVar00296685; (RNAi) WBPaper00038374
- dmd-4: (allele) WB:WBVar00250911
- dmd-5: (allele) WB:WBVar00250725
- dnc-1: (allele) WB:WBVar00604063
- dnc-3: (allele) WB:WBVar00251218
- dnc-5: (allele) WB:WBVar02125160; (allele) WB:WBVar02141088
- dnj-10: (allele) WB:WBVar00600839
- dnj-12: (allele) WB:WBVar00600830
- dnj-13: (allele) WB:WBVar02125511
- dnj-15: (allele) WB:WBVar00600818
- dnj-17: (RNAi) WBPaper00031384
- dnj-18: (allele) WB:WBVar00600883
- dnj-21: (allele) WBPaper00000975; (allele) WBPaper00040589; (RNAi) WBPaper00031384
- dnj-22: (allele) WB:WBVar00600819
- dnj-24: (allele) WB:WBVar02125189
- dnj-26: (allele) WB:WBVar02146844
- dnj-29: (allele) WB:WBVar00600847
- dnj-3: (allele) WB:WBVar02125140
- dnj-4: (allele) WB:WBVar00604047
- dnj-8: (allele) WB:WBVar01474353
- doxa-1: (allele) WB:WBVar00317295
- dph-1: (allele) WB:WBVar00249511
- dpsm-1: (RNAi) WBPaper00029258
- dpy-14: (allele) WB:WBVar00143022
- dpy-20: (allele) WB:WBVar00054222; (allele) WB:WBVar00054242; (allele) WB:WBVar00143942; 4 more
- dpy-21 (Lysine-specific demethylase 9): (allele) WB:WBVar00143205
- dpy-22 (Mediator of RNA polymerase II transcription subunit 12): (RNAi) WBPaper00031331
- dpy-23: (allele) WB:WBVar02125198
- dpy-26: (allele) WB:WBVar00252114
- dpy-27: (allele) WBPaper00031121
- dpy-28: (allele) WB:WBVar00252201
- dpy-9: (RNAi) WBPaper00029258
- drag-1: (allele) WB:WBVar00252381
- dre-1: (RNAi) WBPaper00029258
- drh-3: (allele) WB:WBVar00250225
- dro-1: (allele) WB:WBVar00296322
- droe-4 (dietary restriction over expressed): (allele) WB:WBVar02148287
- drsh-1: (allele) WB:WBVar00249686
- dsb-1: (allele) WB:WBVar00317286
- dsbn-1: (allele) WB:WBVar00600964; (allele) WB:WBVar02125151
- dss-1 (putative 26S proteasome complex subunit dss-1): (allele) WB:WBVar00249418
- duo-1: (allele) WB:WBVar00249956; (RNAi) WBPaper00029258
- dvc-1: (allele) WB:WBVar00604079
- dve-1: (allele) WB:WBVar00249311; (RNAi) WBPaper00048645
- dyci-1: (allele) WB:WBVar00296305
- dyf-13: (allele) WB:WBVar02148336
- dylt-2: (allele) WB:WBVar00251037
- dylt-3: (allele) WB:WBVar00251043
- dyn-1: (allele) WB:WBVar00249878; (RNAi) WBPaper00038432
- dyrb-1: (allele) WB:WBVar00251494
- E01B7.2: (allele) WB:WBVar00251192
- E02D9.1: (allele) WB:WBVar01429559; (allele) WB:WBVar02125212
- E02H1.5: (allele) WB:WBVar00252135
- eaf-1: (allele) WBPaper00040146; (RNAi) WBPaper00040146
- eas-1: (RNAi) WBPaper00029258
- eat-16 (RGS domain-containing protein;Regulator of G-protein signaling 7): (allele) WB:WBVar00249790; (allele) WB:WBVar00249803
- eat-18 (uncharacterized protein): (allele) WB:WBVar02148335
- eat-2: (allele) WB:WBVar00604053
- eat-3: (allele) WB:WBVar00250124
- ech-8: (allele) WB:WBVar02146296
- eco-1: (allele) WB:WBVar00600905
- eef-1G: (allele) WB:WBVar00252074
- eel-1: (allele) WB:WBVar01473769; (RNAi) WBPaper00035946
- efr-3 (Protein EFR3 homolog): (allele) WB:WBVar00249887
- efsc-1 (Tr-type G domain-containing protein): (allele) WB:WBVar02125502
- egal-1 (Egalitarian protein homolog): (allele) WB:WBVar00252474
- egc-3: (allele) WB:WBVar02146687
- egg-3: (allele) WB:WBVar00250203
- egl-18: (allele) WBPaper00005609; (RNAi) WBPaper00029258; (RNAi) WBPaper00005609
- egl-19: (allele) WB:WBVar02147151
- egl-27 (Egg-laying defective protein 27;GATA-type domain-containing protein): (allele) WBPaper00003450; (RNAi) WBPaper00003578; (RNAi) WBPaper00035946
- egl-30: (allele) WBPaper00038332; (allele) WB:WBVar00000066
- egl-38: (allele) WBPaper00002924; (allele) WBPaper00023860; (allele) WB:WBVar00252534
- egl-43 (Zinc finger protein egl-43): (allele) WB:WBVar00250766
- egl-44: (allele) WB:WBVar00296387
- egl-45: (allele) WB:WBVar00604071
- ego-1: (allele) WB:WBVar00249561; (allele) WB:WBVar02145161
- ego-2: (allele) WB:WBVar00251182
- ehbp-1: (allele) WB:WBVar00251396; (RNAi) WBPaper00029258
- ehs-1: (allele) WB:WBVar02148200
- eif-1: (allele) WB:WBVar00252879
- eif-2alpha: (allele) WB:WBVar02125158
- eif-4A3: (RNAi) WBPaper00029258
- ekl-1: (allele) WB:WBVar00250581
- ekl-4: (allele) WB:WBVar00250681
- ekl-6: (allele) WB:WBVar00250858
- elb-1: (RNAi) WBPaper00026616
- elc-1: (allele) WB:WBVar00251281; (RNAi) WBPaper00026616
- ell-1 (OCEL domain-containing protein): (RNAi) WBPaper00040146
- elp-1: (RNAi) WBPaper00034698
- elt-1: (allele) WB:WBVar00275511; (RNAi) WBPaper00048645
- elt-2: (allele) WB:WBVar00252744; (allele) WB:WBVar01473791; (RNAi) WBPaper00048645
- elt-6: (RNAi) WBPaper00005609
- emb-4: (allele) WB:WBVar00251062
- emb-5: (allele) WB:WBVar00087768
- end-1 (GATA-type domain-containing protein): (allele) WB:WBVar02148287; (RNAi) WBPaper00029258
- enpl-1: (allele) WB:WBVar00252346
- ent-2: (allele) WB:WBVar01429556
- enu-3.1: (allele) WB:WBVar00252950

Identifier: WBPhenotype:0000062
Parent terms: is a organism development variant
Child terms with annotated genes: embryonic lethal (3556); larval lethal (1387); adult lethal (92); terminal arrest variable (40); sexually dimorphic lethality (25)
